regulation of transepithelial transport
Macaca mulatta, Gene Ontology annotations

Any process that modulates the frequency, rate or extent of transepithelial transport.

Identifier: GO:0150111
Parent terms: is a regulation of transport
Regulates: regulates transepithelial transport
Aspect: biological process
Evidence codes: IEA electronic annotation

Genes annotated directly: involved in, IEA (4):
- ACTB (actin beta)
- ACTG1 (actin gamma 1)
- CLDN19 (claudin 19)
- CLDN3 (claudin 3)
